Organism: Candidozyma auris
Source: Gene Ontology annotations
Aspect: biological process
Evidence codes: IEA electronic annotation

Genes annotated directly: acts upstream of or within, IEA (7):
B9J08_000822, B9J08_000970, B9J08_002008, B9J08_005030, CJI97_002199, CJI97_002549, CJI97_005214

Further genes annotated to more specific terms (13):
B9J08_002403, B9J08_001297, B9J08_004970, B9J08_002223, B9J08_003245, B9J08_003220, B9J08_000444, B9J08_003034, B9J08_002876, B9J08_004499, B9J08_005130, B9J08_002064, B9J08_004078

GO term: microtubule cytoskeleton organization
A process that is carried out at the cellular level which results in the assembly, arrangement of constituent parts, or disassembly of cytoskeletal structures comprising microtubules and their associated proteins.
Identifier: GO:0000226
Synonyms: microtubule cytoskeleton organisation
Parent terms: is a cytoskeleton organization; is a microtubule-based process
Child terms with annotated genes: microtubule bundle formation (1); microtubule nucleation (1); spindle organization (10); establishment or maintenance of microtubule cytoskeleton polarity (2); microtubule organizing center organization (4); microtubule polymerization or depolymerization (2); cytoplasmic microtubule organization (5); ascospore-type prospore-specific spindle pole body remodeling (2); microtubule anchoring (2); microtubule cytoskeleton organization involved in mitosis (9)
